response to lipopolysaccharide
Xenopus tropicalis, Gene Ontology annotations

Any process that results in a change in state or activity of an organism (in terms of movement, secretion, enzyme production, gene expression, etc.) as a result of a lipopolysaccharide stimulus; lipopolysaccharide is a major component of the cell wall of gram-negative bacteria.

Identifier: GO:0032496
Synonyms: response to LPS
Parent terms: is a response to molecule of bacterial origin; is a response to lipid; is a response to oxygen-containing compound
Child terms with annotated genes: cellular response to lipopolysaccharide (21)
Aspect: biological process
Evidence codes: IEA electronic annotation; ISS sequence or structural similarity

Genes annotated directly (2):
- otud5 (OTU deubiquitinase 5): acts upstream of or within, ISS
- trib1 (tribbles pseudokinase 1): acts upstream of or within, IEA

Further genes annotated to more specific terms (21):
- acod1la (aconitate decarboxylase 1 like gene a [provisional])
- il1b (interleukin 1 beta)
- LOC108645141 (uncharacterized LOC108645141)
- rela (RELA proto-oncogene, NF-kB subunit)
- acod1lb (aconitate decarboxylase 1 like gene b)
- LOC101731191
- LOC100489320
- acod1 (aconitate decarboxylase 1)
- pdcd1lg2 (programmed cell death 1 ligand 2)
- tnip1 (TNFAIP3 interacting protein 1)
- traf6 (TNF receptor associated factor 6)
- tnip3 (TNFAIP3 interacting protein 3)
- cd80 (CD80 molecule)
- cd86 (T-lymphocyte activation antigen CD86)
- LOC100496873 (uncharacterized LOC100496873)
- LOC105946938 (interleukin-1 beta-like)
- hhla2 (HHLA2 member of B7 family)
- shpk (sedoheptulokinase)
- tnip2 (TNFAIP3 interacting protein 2)
- LOC116409470
- pabpn1 (poly(A) binding protein, nuclear 1)
